# ZNF107 (zinc finger protein 107)

Organism: Homo sapiens
Source: ChEA3 tissue library, retina
Content: genes co-expressed with the factor in samples of this tissue

Co-expressed genes (300):
CEP97, KIAA1586, FLVCR1, ITPRIPL1, ZNF695, HAUS3, CCDC138, RP11-33B1.1, ZNF678, ZNF141, SUV39H2, PTCD3, N4BP2, RP11-1023L17.1, MTRF1, FOXN2, BCL11A, WRN, TEX15, EBLN2, BRCA2, TAS2R30, RIF1, NUP35, ANGEL2,
GCFC2, NSUN6, ZNF670, NDUFAF7, NVL, KNTC1, ZSCAN23, ZNF485, CNTLN, ATL2, CEP135, EXOSC3, LCOR, PSMG4, ZNF718, CCDC15, PTBP2, SAAL1, DNA2, PCDHA9, CDKAL1, RAB39A, MPHOSPH9, PHF14, ZNF184,
ZSCAN12, SRSF12, LCORL, H2BC8, KLHL23, MDM4, TIMM23B, DEUP1, ZNF138, MTBP, MTF2, MAML3, H2BC27P, H2AC16, CDCA4P1, SLC38A9, TPR, TAFA2, H2BC3, PAPOLG, MTHFD2L, SP3, MSH2, ZNF786, AC092835.2,
GPATCH2, H3C12, NCBP1, CBR4, IFT56, TAS2R64P, NAA16, DCLRE1C, THUMPD2, ACVR2B, EMC3-AS1, KBTBD6, TAF1A, TUBA5P, SGO1, AF131215.1, CFAP206, BEND4, ZNF732, DCAF16, C10orf105, AC007256.5, ZNF451, CHD1, GTPBP10,
CEP57L1, H1-5, MTX3, HINT1P2, TAS2R14, DHX57, TAS2R20, CPSF6, AC083862.6, HELLS, ZNF669, SLCO5A1, RIMKLBP2, SPAST, MCM10, ZNF273, MTCL3, MSS51, HAUS1P3, DEPDC1B, DDX50P1, ANKRD36B, CENPC, C6orf163, TPP2,
FAM133B, SYT16, GUF1, AFG2A, GUSBP2, GDF7, BPHL, TTC13, MTPAP, TGFBR1, ALKBH8, ENAH, GSTCD, MASP2, ZRANB3, CEP162, G2E3, PGBD1, CEP295, USP37, NFXL1, SPATA1, AC006042.8, RP11-568G11.4, RP11-23J9.7,
SPICE1, ZMYM2, SLC60A2, TAS2R19, H3C11, ZSCAN12P1, ZNF680, RPL32P3, ALG10, CCNJ, KRT18P6, RBM12B, ZBTB37, SKP2, ANKRD36C, TIAM2, ZNF852, PDS5B, RP11-1264N5.1, AC159540.14, ZNF736, DHX15, LIN9, ATAD2B, ITGB3BP,
SACS, TTN, BMS1P2, H2AC18, ZNF124, EFCAB10, DCP2, POMK, TAS2R13, CEP78, CDH12P2, PCDHA5, CEP83, FUT9, PHOSPHO2, TAS2R15P, ECT2L, RP11-114M5.1, AC092881.1, CLDN20, DDX59, FANCL, CLHC1, TAS2R46, RP11-162G10.1,
TRNT1, ZNF620, ATM, FANCC, PRIM1, PEX13, FARP2, DGKH, LRRC9, CNTRL, HADHAP1, TMEM170B, LBR, RFX3, FCF1P5, TAS2R18P, MSH6, RP11-974F13.5, BLOC1S5, FAM163A, POLR2D, CCT6A3P, CCT6A2P, RP11-313C15.2, CLDN18,
TAF1B, RP11-491H9.3, NUDT19P4, DNAJC24, RP11-573M3.3, RASGEF1B, FAM217A, TOPBP1, KRT18P63, E2F5, AC000367.1, GPR19, INTS7, RP11-631M21.7, CAND1, GPRIN3, RP11-500K19.2, TAS2R31, POLE2, LDHAL6A, HNRNPU, KRR1P1, H3C3, CCDC60, RP11-367O10.1,
GUSBP3, GGNBP1, H4C4, EDRF1, FANCE, ELOCP19, ZNF660, RP11-159H10.1, HDAC1P2, PAQR3, PBRM1, H2AC8, RNF138P1, RP11-673D15.7, LSM8, PRORSD1P, RP11-526D8.11, ARHGEF39, C1GALT1P1, DDX18P5, FABP7P1, HNRNPA1P29, ZNF33B, TUT4, PMS1,
BDP1, SPDYA, TAF5, ARL5B, ABHD18, ZNF891, FANCM, AC073410.1, RP5-916O11.3, KIAA1958, RP11-746P2.3, TRIM13, NUP153, RP11-366M4.11, LRRC19, GPALPP1, PCDHGB8P, SHPRH, MTCO2P15, DDX55, ANGPTL3, GNG4, FERRY3, ZSCAN16, PPIP5K2
